# raloxifene

Organism: Homo sapiens
Source: Harmonizome dataset GeneRIF Biological Term Annotations
Set type: biological term
Association: gene-biological term associations from literature-supported statements describing functions of genes
Measurement: association by literature curation

A benzothiophene that has formula C28H27NO4S. (Chemical Entities of Biological Interest Ontology, CHEBI_8772)

Genes (23):
BAD, PTH, CCL2, IGFBP3, AHR, UGT1A8, CYP3A4, IGF1, PGR, CDH5, BAX, TERT, IL7, CDH1, CCNA2, ESR2, MMP9, TGFB1, CCNB1, ESR1, CNR2, IL6, INS
